Pathway: Terfenadine H1-Antihistamine Action
Species: Rattus norvegicus
Database: PathWhiz, Enrichment Map gene sets
Identifier: PW061157
Note: members projected from human orthologs

Genes (7):
- Hrh1 (histamine receptor H 1)
- Nfkb1 (nuclear factor kappa B subunit 1)
- Prkcb (protein kinase C, beta)
- Plcb1 (phospholipase C beta 1)
- Gnb1 (G protein subunit beta 1)
- Itpr1 (inositol 1,4,5-trisphosphate receptor, type 1)
- Gnaq (G protein subunit alpha q)
